Organism: Homo sapiens
Source: Probes & Drugs

Targets (4):
- ALPG (alkaline phosphatase, germ cell): biochemical pActivity 4.79
- ALPL (alkaline phosphatase, biomineralization associated): biochemical pActivity 4.46
- L3MBTL1 (L3MBTL histone methyl-lysine binding protein 1): biochemical pActivity 4.4
- TGR: biochemical pActivity 4.1

Compound: ML085 Analog
